Organism: Homo sapiens
Source: Enrichr library ARCHS4 IDG Coexp
Set type: genes whose expression correlates most with the named gene across public RNA-seq samples
Resource: http://amp.pharm.mssm.edu/archs4

Genes (299):
AAMDC, ABCB1, AC006011.4, AC006153.3, AC007163.1, AC008155.1, AC021106.1, AC025263.3, AC026954.6, AC068279.3, AC090286.2, AC092573.2, AC093724.2, AC096579.13, AC112229.1, AC138645.2, AC243587.1, ADAM18, ADGRV1, AK4P3, AKR1B10P2, AL136097.1, ALG5, ANKRD36BP1, AP003068.18,
API5P1, ASZ1, ATF4P3, ATP6V1E2, BCAS4, BMS1P1, BMS1P7, BOLA2P1, BRI3BP, C16orf96, C17orf58, C1orf226, C3orf85, C5orf67, C6orf163, CCDC144A, CCDC175, CD99P1, CDO1, CDX1, CEACAM20, CENPA, CENPL, CES5A, CFAP206,
CFAP210, CFB, CFC1, CH507-42P11.1, CIMIP2A, COL23A1, COMP, CORIN, CR848007.2, CRIPTO3, CTC-360G5.8, CTD-2207O23.12, CTD-2410N18.5, CTXND1, CXADRP2, CYP39A1, CYYR1, DDHD2, DHFR, DIAPH2, DIPK2A, DLEU1, DMAC2L, DMBT1, DMRTA2,
DNAAF4, DNAJB1, DPT, EIF3FP1, ELMO2P1, ENPP7P1, ENPP7P7, ETFB, FBXO5, FER1L5, FNDC1, FOXA2, FOXD4L4, FOXI2, GABRG3, GCSHP5, GIPR, GJA1P1, GLUD1P6, GPR26, GTF2IP23, H4C3, HAP1, HJURP, HMGB1P45,
HMGN2P3, HMGN2P5, HNRNPA1P14, HNRNPA1P20, HNRNPA1P4, HNRNPA1P57, HNRNPA1P69, HNRNPA3P5, HNRNPCP8, HROB, HSD17B2, HTR1D, IFIT1, IFTAP, IGDCC3, IGHVII-23-1, IMPA1P1, ING5, IQCJ, KCTD19, KGD4, KRABD1, L2HGDH, LIAT1, LRRC74A,
LRRN2, LRRN4CL, LYRM4, MAGI1, MALL, MALRD1, MAS1, MED15P9, MEIKIN, METTL21A, MGAM2, MRE11P1, MRPL35P3, MSX1, MTCYBP32, MTND5P12, MTPAP, NACAP2, NAP1L1P3, NAXE, NBPF1, NBPF4, NBPF5P, NPM1P26, NPPC,
NTN1, NUTM2A, NUTM2E, OARD1, OASL, OPHN1, OR13I1P, OR2C3, OVOS2P, PDE12, PDXDC1, PDXDC2P, PDZK1, PDZK1P1, PEX26, PIRT, PITX2, PLAAT2, PPY2P, PRSS51, PSRC1, PURG, RAB28P5, RASSF9, RBM43P1,
RESP18, RFX4, RHOQP2, RNF168, RNF186, RNF32, RP1-131F15.2, RP1-232L22__B.1, RP1-274L7.4, RP11-106M3.2, RP11-115D7.3, RP11-119J18.1, RP11-1223D19.2, RP11-123K3.4, RP11-123M21.2, RP11-141C7.5, RP11-144O23.8, RP11-216N14.7, RP11-231P20.6, RP11-248E9.7, RP11-260N14.1, RP11-270M14.1, RP11-275F13.3, RP11-290L1.4, RP11-303G3.6,
RP11-308D16.2, RP11-309L24.4, RP11-30B1.1, RP11-343C2.7, RP11-385J1.3, RP11-392E22.5, RP11-395M19.1, RP11-397E7.4, RP11-402K9.1, RP11-403I13.9, RP11-419L20.2, RP11-436H11.1, RP11-451M19.2, RP11-454L9.2, RP11-484D2.3, RP11-503N18.5, RP11-505K9.4, RP11-507M3.1, RP11-545A16.3, RP11-569D9.5, RP11-570L14.1, RP11-64D22.5, RP11-673D15.7, RP11-700P18.2, RP11-709A23.2,
RP11-77K12.5, RP11-84A14.6, RP13-228J13.6, RP3-468K18.5, RP5-874C20.8, RP5-937E21.8, RPL18AP7, RPL41, RPL6, RPL7AP64, RPS4XP22, RSL24D1P1, SAMD5, SDAD1P2, SEC16B, SLC35D1, SLC35E3, SLC6A3, SLIT1, SLIT2, SMIM2, SMIM31, SMIM7, SOX13, SPATA7,
SPDYE15, SPON1, SPPL2A, STON1, SUCLA2P3, SULF1, SULF2, SULT1A1, SULT1A3, SULT1A4, SWI5, TBC1D3P2, TBCCD1, THBS4, TM9SF1, TMEM139, TMEM192, TMEM238L, TMEM256, TMSB15A, TMSB15B, TPRKB, TRIM60P18, TRIM73, TSSC2,
TTC6, TUBA1B, UBA52P6, UBE2C, UGT2A3, UGT2B17, USP30, USP9YP3, UTP11, VENTX, VIT, VPS29, WFDC3, XX-FW81066F1.2, XXBAC-BCX105G6.12, YWHAQP5, ZBTB45P1, ZBTB8A, ZNF225, ZNF264, ZNF322P1, ZNF445, ZNF541, ZNRF3

Gene set: HTR3E IDG ionchannel ARCHS4 coexpression
